Organism: Homo sapiens
Source: DSigDB
Evidence: approved drug, PubChem bioassay activity

Targets (1):
- NR3C1 (nuclear receptor subfamily 3 group C member 1)

Compound: prednisolone tebutate
